# RP2

Organism: Homo sapiens
Source: miEAA, NPInter mature

microRNAs (18):
hsa-miR-10b-3p, hsa-miR-125b-2-3p, hsa-miR-218-1-3p, hsa-miR-302a-3p, hsa-miR-3142, hsa-miR-3153, hsa-miR-3166, hsa-miR-33b-3p, hsa-miR-4259, hsa-miR-4275, hsa-miR-432-3p, hsa-miR-466, hsa-miR-513b-5p, hsa-miR-514a-3p, hsa-miR-514b-3p, hsa-miR-515-3p, hsa-miR-519e-3p, hsa-miR-92a-1-5p
